Organism: Macaca mulatta
Source: Gene Ontology annotations
Aspect: biological process
Evidence codes: IEA electronic annotation

Genes annotated directly (1):
- FZD9 (frizzled class receptor 9): involved in, IEA

Further genes annotated to more specific terms (4):
- DAG1 (dystroglycan 1)
- LRP4 (LDL receptor related protein 4)
- MESD (mesoderm development LRP chaperone)
- MUSK (muscle associated receptor tyrosine kinase)

GO term: regulation of skeletal muscle acetylcholine-gated channel clustering
Any process that modulates the frequency, rate or extent of skeletal muscle acetylcholine-gated channel clustering.
Identifier: GO:1904393
Synonyms: regulation of skeletal muscle AChR clustering; regulation of skeletal muscle nicotinic acetylcholine receptor clustering
Parent terms: is a regulation of receptor clustering
Regulates: regulates skeletal muscle acetylcholine-gated channel clustering
Child terms with annotated genes: negative regulation of skeletal muscle acetylcholine-gated channel clustering (1); positive regulation of skeletal muscle acetylcholine-gated channel clustering (4)
